NAD+ nucleosidase activity
Drosophila melanogaster, Gene Ontology annotations

Catalysis of the reaction: NAD+ + H2O = ADP-D-ribose + nicotinamide + H+.

Identifier: GO:0003953
Synonyms: beta-NAD(+) glycohydrolase activity; diphosphopyridine nucleosidase activity; DPNase activity; NAD glycohydrolase activity; NAD nucleosidase activity; NAD(+) glycohydrolase activity
Parent terms: is a hydrolase activity, hydrolyzing N-glycosyl compounds
Aspect: molecular function
Evidence codes: IBA biological aspect of ancestor; IEA electronic annotation

Genes annotated directly (1):
- Sarm (Sterile alpha and Armadillo motif): enables, IEA; IBA
